# ZIC5 (Zic family zinc finger 5)

Organism: Homo sapiens
Source: ChEA3, Enrichr query co-occurrence library
Content: the 300 genes that most often appear with the factor in gene lists submitted for enrichment analysis

Co-occurring genes (298):
ZIC2, SOX2, ZIC3, OTX2, PAX6, ZIC1, NCOA3, AURKB, CELSR1, LHX2, SALL3, LHFPL3, CHEK2, SALL1, HOOK2, CACNA1A, LRIG1, HOOK1, ELAVL2, ID4, EBF3, SOX11, ONECUT2, GATD3, EGR1,
MYCN, SFRP2, FZD7, IRX2, JARID2, GBX2, MEIS2, SOX9, FZD9, BHLHE40, TCF7L2, SLC7A11, DUSP5, FOXD3, LHX1, FOXC1, CCN2, OTX1, LIN28B, LPAR1, CADM1, BMP7, LEF1, PXDN, DLX1,
ADGRV1, EOMES, DUSP6, FOS, CCN1, SHISA2, NR2F2, SOX21, MYC, CXXC1, NPTX2, SP8, HHAT, BCL11A, GLI2, PRDM16, DDR2, NR2F1, CCND1, ID3, EN2, IGF2BP1, INSM1, TFAP2A, PITX2,
IGFBP3, EGLN3, SIX1, GDF15, LRP8, PTPRZ1, PCDH8, CRABP1, NFIB, EFNA5, SPRY4, ZIC4, DLEC1, TUBB2B, ZFHX4, TFAP2C, FAT1, DUSP4, SOX4, VSIG2, POU3F2, CXCL12, FGFR2, EFNB2, MSX1,
PAX3, SATB2, SOX3, NTN1, SEMA6A, GATA3, GPC4, PTCH1, FOXD1, JAG1, SALL4, TBX15, ZFP36L1, PMAIP1, PRDM14, EN1, VCAN, SPRY1, CHD7, STC2, NELL2, ADM, GJA1, DNMT3B, LOXL2,
BEND4, POU3F1, HMGA2, GABRB3, POU4F1, PIPOX, COL2A1, CHD6, CASZ1, CRMP1, SLC6A15, COL1A1, TRIM71, DDIT4, OSER1, SYT13, SHOX2, PCDH1, INHBB, SFRP1, TGIF1, EPHA2, FGFR1, FST, EPHA4,
THBS1, CBLN1, IRX3, ATP1A2, EBF1, BMP4, SPRY2, GLDC, PTP4A3, SOCS2, BIRC5, PREX2, SP5, NFIA, CADPS2, IGF2BP3, EBF2, NR4A2, SLIT2, RGMA, UNC5D, ZFHX3, ETV4, PHF21B, XK,
EMX2, CDKN1A, LRP2, GPRC5B, GLI1, BCL11B, RRM2, NES, BDNF, TBX3, CECR2, MSX2, SIM2, SULF1, KIF5C, MYBL2, NPPC, ID1, CCND2, PKN1, LHX5, KIF1A, KLF4, MKI67, MEIS1,
WNT5A, ARL4C, CAMKV, CXCR4, GRIK3, CYP26B1, FOXA1, CNTNAP2, KLF6, VGF, NPTX1, SBK1, ATF3, ADAM12, SOX1, HEY2, NEFL, PLPPR3, CRABP2, TOX3, INA, FANCA, SERPINB8, LINGO1, ETV1,
DLX2, CDH15, VAT1L, ETV5, UNC5B, ID2, CLYBL, RHBDL3, SGK3, IGFBPL1, SALL2, PROX1, EGR2, LGALSL, ZEB2, PCDH7, KIT, TBX18, IRX1, EFNA2, MAFB, CDK6, FGFR3, SGK1, POU3F3,
NRARP, LPL, COL12A1, SIX4, CYP26A1, PDGFB, PTN, KIF26B, DDAH1, CRLF1, NTRK2, ZFP36L2, GAD1, PHLDA1, AHNAK, PITX1, GATA6, IGFBP2, PDGFRA, GNG4, TWIST1, CENPF, AUTS2, SLC6A2, RAB34,
NRN1, OLFM1, LMX1B, MYB, WNT7B, LIN28A, LFNG, MSI1, ATCAY, EMB, MYO10, FLNC, EPHA7, RORA, FZD10, KCNG3, GRM4, IRS1, RND3, TNC, CDC20, E2F8, IRX5
